Organism: Gallus gallus
Source: Gene Ontology annotations
Aspect: molecular function
Evidence codes: IEA electronic annotation

Genes annotated directly (3):
- SLC5A9 (solute carrier family 5 member 9): enables, IEA
- SLC45A1 (solute carrier family 45, member 1): enables, IEA
- SLC5A10 (solute carrier family 5 member 10): enables, IEA

Further genes annotated to more specific terms (21):
A0A8V0X5D3 A0A8V0ZCX9 FDFT1 LOC101751878 LOC112530906 LOC769554 SLC2A1 SLC2A11 SLC2A11L1 SLC2A11L4 SLC2A11L5 SLC2A12 SLC2A14 SLC2A2 SLC2A5 SLC2A8 SLC2A9 SLC2A9L SLC45A2 SLC5A1 SLC5A3

GO term: hexose transmembrane transporter activity
Enables the transfer of a hexose sugar, a monosaccharide with 6 carbon atoms, from one side of a membrane to the other.
Identifier: GO:0015149
Parent terms: is a monosaccharide transmembrane transporter activity
Child terms with annotated genes: fructose transmembrane transporter activity (9); galactose transmembrane transporter activity (3); hexose:proton symporter activity (2); mannose transmembrane transporter activity (1); D-glucose transmembrane transporter activity (22)
